GRHL3 (grainyhead like transcription factor 3) (part 4 of 6)
Homo sapiens, GTRD 20.06

Method: at least one ChIP-seq meta-cluster of the factor in the promoter, -1000 to +100 bp from the transcription start site

Bound genes, continued:
FOXM1, FOXN1, FOXN2, FOXN3, FOXN3P1, FOXN4, FOXO1, FOXO1B, FOXO3, FOXP1, FOXP2, FOXP4, FOXP4-AS1, FOXQ1, FOXR1, FOXRED2, FPGS, FPR1, FPR2, FRA10AC1, FRAS1, FRAT1, FRAT2, FRG1, FRG1-DT,
FRG1BP, FRG1CP, FRG1FP, FRG1HP, FRG1JP, FRG2C, FRMD4A, FRMD4B, FRMD5, FRMD6-AS1, FRMD8, FRMPD1, FRMPD4, FRS2, FRS3, FRY, FSAF1, FSCN1, FSCN2, FSD1, FSD1L, FSIP2, FST, FSTL1, FSTL3,
FSTL4, FTCD, FTCD-AS1, FTH1, FTH1P10, FTH1P22, FTH1P29, FTH1P6, FTH1P9, FTHL17, FTHL18P, FTLP20, FTMT, FTSJ3, FUBP3, FUCA1, FUCA2, FUOM, FURIN, FUS, FUT4, FUT8, FUT9, FUZ, FXN,
FXR2, FXYD3, FXYD5, FYTTD1, FZD10, FZD10-AS1, FZD4, FZD4-DT, FZD5, FZD6, FZD7, FZD8, FZR1, G0S2, G2E3, G3BP1, G3BP2, G6PC3, G6PD, GAA, GAB1, GAB2, GABARAP, GABARAPL3, GABBR1,
GABBR2, GABPB1, GABRA2, GABRA4, GABRA5, GABRA6-AS1, GABRB1, GABRB2, GABRB3, GABRD, GABRG3, GABRQ, GAD1, GAD2, GADD45A, GADD45B, GADD45G, GADL1, GAK, GAL, GAL3ST1, GAL3ST3, GALC, GALE, GALK1,
GALNS, GALNT1, GALNT11, GALNT12, GALNT14, GALNT16, GALNT18, GALNT2, GALNT3, GALNT4, GALNT6, GALNT8, GALNT9, GALNTL5, GALNTL6, GALR1, GALR2, GALT, GAMT, GANAB, GAPDH, GAPDHP52, GAPVD1, GAREM1, GAREM2,
GARIN1B, GARIN3P1, GARIN5B, GARNL3, GARRE1, GART, GAS1, GAS2, GAS2L1P2, GAS6, GAS6-DT, GASK1A, GASK1B, GASK1B-AS1, GATA2, GATA3, GATA4, GATA5, GATA6, GATA6-AS1, GATAD2A, GATAD2B, GATD1, GATD1-DT, GATM,
GBA2, GBGT1, GBP5, GBX1, GBX2, GBX2-AS1, GCA, GCAT, GCATP1, GCAWKR, GCC1, GCC2-AS1, GCDH, GCFC2, GCGR, GCH1, GCK, GCKR, GCLC, GCLM, GCN1, GCNT2, GCOM1, GCSAML, GCSH,
GCSHP2, GDA, GDAP1, GDAP1L1, GDAP2, GDF1, GDF10, GDF11, GDF5, GDF6, GDF7, GDI1, GDI2, GDNF, GDPD1, GDPD4, GDPD5, GDPGP1, GEM, GEMIN4, GEMIN5, GEMIN6, GEMIN7, GEMIN8, GEN1,
GET1, GET4, GFAP, GFER, GFI1, GFI1B, GFM1, GFOD1, GFOD2, GFOD3P, GFPT1, GFPT2, GFRA1, GFRA2, GFUS, GGA1, GGA2, GGACT, GGCTP1, GGH, GGN, GGNBP2, GGPS1, GGT1, GGT5,
GGT7, GHR, GHRHR, GID4, GID8, GIGYF1, GIGYF2, GIMAP7, GINS2, GINS3, GINS4, GIPC1, GIPC3, GIT1, GIT2, GJA3, GJA4, GJB2, GJB6, GJC2, GJD2, GJD2-DT, GJD4-AS1, GJE1, GK,
GK2, GK5, GKAP1, GLB1, GLB1L2, GLB1L3, GLCE, GLDC, GLDN, GLE1, GLI2, GLI3, GLIPR1L1, GLIPR2, GLIS1, GLIS2, GLIS3, GLMN, GLMP, GLOD4, GLP1R, GLRB, GLRX2, GLRX5, GLS,
GLS2, GLT8D1, GLT8D2, GLTC1, GLTP, GLTPD2, GLUD1, GLUL, GLYATL1, GLYCTK, GLYR1, GMCL1, GMCL2, GMDS, GMDS-DT, GMEB1, GMFB, GMFG, GMIP, GML, GMNC, GMPPB, GMPR, GNA11, GNA12,
GNA13, GNAI2, GNAL, GNAO1, GNAO1-DT, GNAQ, GNAS, GNAS-AS1, GNAT1, GNAZ, GNB1, GNB1L, GNB2, GNB3, GNB4, GNB5, GNE, GNG11, GNG12, GNG13, GNG4, GNG7, GNL3, GNLY, GNMT,
GNPAT, GNPDA1, GNPDA2, GNPNAT1, GNPTAB, GNPTG, GNRHR2, GNS, GOLGA1, GOLGA5, GOLGA6L7, GOLGA7B, GOLGA7B-DT, GOLGA8A, GOLGA8B, GOLIM4, GOLM1, GOLM2, GOLT1A, GOPC, GORAB-AS1, GORASP1, GOSR2, GOT2, GOT2P3,
GP1BB, GP6, GPAA1, GPALPP1, GPAM, GPAT3, GPAT4, GPATCH2, GPATCH8, GPBP1, GPBP1L1, GPC1, GPC1-AS1, GPC3, GPC4, GPC5, GPC6, GPCPD1, GPD1L, GPD2, GPER1, GPHN, GPI, GPLD1, GPM6A,
GPM6B, GPN2, GPR108, GPR132, GPR137, GPR137B, GPR137C, GPR139, GPR141BP, GPR143, GPR146, GPR156, GPR157, GPR158, GPR160, GPR161, GPR17, GPR176, GPR176-DT, GPR27, GPR3, GPR37, GPR4, GPR6, GPR63,
GPR75, GPR75-ASB3, GPR83, GPR85, GPR89P, GPRC5A, GPRC5B, GPRC5C, GPRC5D-AS1, GPRIN1, GPRIN2, GPS1, GPS2P1, GPS2P2, GPSM1, GPSM2, GPSM3, GPT2, GPX3, GPX4, GPX7, GRAMD1A, GRAMD1B, GRAMD1C, GRAMD2B,
GRAMD4, GRB10, GRB14, GRB2, GRB7, GREB1, GREB1L, GREB1L-DT, GREM1, GREM1-AS1, GRHL1, GRHL2, GRHL2-DT, GRHL3, GRHPR, GRIA2, GRIA4, GRID1, GRID2, GRID2IP, GRIFIN, GRIK1, GRIK3, GRIK5, GRIN1,
GRIN2A, GRIN2B, GRIN2C, GRIN2D, GRIN3A, GRIN3B, GRINA, GRIP1, GRIP2, GRK1, GRK2, GRK3, GRK3-AS1, GRK4, GRK5, GRK6, GRM1, GRM2, GRM3, GRM4, GRM5, GRM5P1, GRM6, GRM7, GRM7-AS1,
GRM8, GRP, GRPEL1, GRPEL2, GRSF1, GRTP1, GRTP1-AS1, GRWD1, GS1-24F4.2, GSAP, GSDMC, GSDMD, GSDME, GSE1, GSE1-AS1, GSEC, GSG1, GSG1L, GSK3A, GSK3B, GSK3B-DT, GSKIP, GSN, GSPT1, GSR,
GSS, GSTCD, GSTK1, GSTM3, GSTO1, GSTO2, GSTP1, GSTZ1, GTF2A1, GTF2A1-AS1, GTF2A1L, GTF2B, GTF2E1, GTF2E2, GTF2F2, GTF2H3, GTF2H5, GTF2I, GTF2IP12, GTF2IP15, GTF2IP4, GTF2IP5, GTF2IRD1, GTF2IRD2B, GTF3A,
GTF3C1, GTF3C2, GTF3C2-AS2, GTF3C3, GTF3C4, GTF3C5, GTPBP1, GTPBP3, GTPBP4, GTPBP6, GTSCR1, GTSE1-DT, GUCA1A, GUCA1C, GUCA2B, GUCD1, GUCY1B1, GUCY2GP, GUK1, GULP1, GUSB, GUSBP1, GUSBP11, GUSBP2, GUSBP5,
GVQW3, GXYLT1, GXYLT1P6, GXYLT1P7, GYG2, GYS1, GZMM, H1-4, H1-8, H2AC13, H2AC16, H2AC17, H2AC20, H2AC21, H2AC25, H2AC4, H2ACP1, H2AX, H2AZ2, H2AZ2-DT, H2BC10, H2BC11, H2BC17, H2BC21, H2BC26,
H2BC6, H3-3A, H3-3B, H3-4, H3C1, H3C10, H3C11, H3C12, H3C8, H3P19, H4C13, H6PD, HAAO, HACD1, HACD2, HACD3, HACD4, HACE1, HACL1, HADH, HADHA, HAGH, HAGHL, HAGLR, HAL,
HAMP, HAP1, HAPLN1, HAPLN2, HAPLN4, HAPSTR1, HAPSTR2, HAR1B, HARBI1, HAS1, HAS2-AS1, HAS3, HASPIN, HAUS2, HAUS3, HAUS4, HAUS5, HAUS5-DT, HAUS8, HBM, HBP1, HBQ1, HBS1L, HCCS, HCCS-DT,
HCFC1, HCFC1R1, HCFC2, HCG18, HCN1, HCN2, HCN3, HCRTR1, HCST, HDAC10, HDAC11, HDAC11-AS1, HDAC1P2, HDAC2, HDAC3, HDAC4, HDAC4-AS1, HDAC5, HDAC6, HDAC7, HDAC9, HDDC2, HDDC3, HDGF, HDGFL1,
HDHD2, HDHD3, HDHD5, HDHD5-AS1, HDLBP, HEATR4, HEATR5A, HEATR5A-DT, HEBP1, HEBP2, HECTD1, HECTD2, HECTD3, HECTD4, HECW1, HEG1, HEIH, HELLS, HELT, HELZ, HELZ2, HEMK1, HEMK2, HENMT1, HEPH,
HERC3, HERC4, HERC5, HERC6, HERPUD2, HERPUD2-AS1, HES2, HES4, HES6, HEXB, HEXD, HEXIM2, HEY1, HEY2, HEY2-AS1, HEYL, HFM1, HGD, HGFAC, HGH1, HGS, HGSNAT, HHAT, HHATL, HHEX,
HHIPL2, HIBADH, HIBCH, HIC1, HID1, HIF1A-AS3, HIF3A, HIGD2A, HILPDA, HILPDA-AS1, HINT2, HIP1, HIP1R, HIPK1, HIPK1-AS1, HIPK2, HIPK3, HIRA, HIVEP1, HIVEP2, HJURP, HK1, HK2, HK2-DT, HK3,
HLA-B, HLA-DMB, HLA-DPA1, HLA-DPB1, HLCS, HLCS-AS1, HLF, HLX, HLX-AS1, HM13, HM13-AS1, HMBOX1, HMCES, HMCN1, HMCN2, HMG20A, HMG20B, HMGA1, HMGA2, HMGB1, HMGB2, HMGB3, HMGB3P22, HMGCL, HMGCLL1,
HMGCR, HMGCS2, HMGN1, HMGN1P32, HMGN1P5, HMGN1P9, HMGN2, HMGN2P22, HMGXB3, HMGXB4, HMOX1, HMOX2, HMSD, HMX1, HMX2, HMX3, HNF4A, HNF4G, HNRNPA0, HNRNPA1, HNRNPA2B1, HNRNPA3, HNRNPAB, HNRNPD, HNRNPDL,
HNRNPF, HNRNPH1, HNRNPH3, HNRNPK, HNRNPL, HNRNPLL, HNRNPM, HNRNPR, HNRNPU, HNRNPUL1, HOMER1, HOMER2, HOMER3, HOOK1, HOOK2, HOOK3, HOPX, HORMAD1, HORMAD2, HORMAD2-AS1, HOTAIR, HOXA-AS3, HOXA1, HOXA11-AS, HOXA13,
HOXA3, HOXA4, HOXA5, HOXA6, HOXA7, HOXA9, HOXB-AS1, HOXB-AS3, HOXB2, HOXB3, HOXB5, HOXB6, HOXB7, HOXB8, HOXC-AS1, HOXC-AS2, HOXC10, HOXC6, HOXC8, HOXC9, HOXD10, HOXD11, HOXD13, HOXD3, HOXD8,
HOXD9, HP1BP3, HPCA, HPCAL1, HPCAL4, HPF1, HPGD, HPN, HPN-AS1, HPRT1, HPS1, HPS3, HPSE, HR, HRAS, HRCT1, HRH1, HRH2, HRH3, HRK, HS1BP3, HS3ST1, HS3ST2, HS3ST3A1, HS3ST4,
HS3ST5, HS3ST6, HSBP1, HSD11B1-AS1, HSD11B1L, HSD11B2, HSD17B1, HSD17B10, HSD17B12, HSD17B14, HSD17B3, HSD17B4, HSD17B8, HSD52, HSDL1, HSDL2, HSF1, HSF2, HSF2BP, HSF4, HSP90AB1, HSP90AB2P, HSPA12A, HSPA12B, HSPA14,
HSPA2, HSPA2-AS1, HSPA4, HSPA4L, HSPA5-DT, HSPA5P1, HSPA6, HSPA9, HSPB1, HSPB6, HSPB7, HSPB9, HSPD1, HSPD1P10, HSPE1, HSPE1-MOB4, HSPE1P22, HSPG2, HTATIP2, HTATSF1, HTD2, HTR1B, HTR3A, HTR4, HTR5A,
HTR5BP, HTR6, HTR7, HTR7P1, HTRA1, HTRA2, HTT, HTT-AS, HUNK, HUS1B, HVCN1, HYAL2, HYI, HYI-AS1, HYKK, HYLS1, HYOU1, IAH1, IARS1, IARS2P1, IBA57, IBA57-DT, ICA1, ICA1L, ICAM1,
ICAM2, ICAM4-AS1, ICAM5, ICE1, ICE2, ICMT, ICMT-DT, ID1, ID2, ID2-AS1, ID3, ID4, IDE, IDH1, IDH1-AS1, IDH3A, IDI1, IDI2-AS1, IDNK, IDS, IDUA, IER5, IER5L, IFFO1, IFFO2,
IFI27L1, IFI30, IFIT2, IFITM10, IFITM5, IFNAR1, IFNGR2, IFNL4, IFNL4P1, IFNLR1, IFRD1, IFRD2, IFT122, IFT140, IFT172, IFT20, IFT25, IFT27, IFT38, IFT46, IFT52, IFT54, IFT70A, IFT74, IFT80,
IFT81, IGDCC3, IGDCC4, IGF1R, IGF2, IGF2-AS, IGF2BP1, IGF2BP2, IGF2BP3, IGF2R, IGFALS, IGFBP2, IGFBP3, IGFBP5, IGFBP6, IGFBP7-AS1, IGFBPL1, IGFL2, IGFLR1, IGHD3-9, IGHD7-27, IGHEP2, IGHG2, IGHJ1, IGHJ1P,
IGHMBP2, IGHV1-14, IGHV1-58, IGHV3-21, IGHV3-57, IGHV7-34-1, IGHVII-22-1, IGHVII-30-21, IGHVII-51-2, IGHVII-62-1, IGHVII-65-1, IGHVIII-26-1, IGHVIII-82, IGLL1, IGLV1-36, IGLV1-40, IGLV3-12, IGLV3-25, IGLVI-68, IGLVV-66, IGSF10, IGSF11, IGSF3, IGSF8, IGSF9,
IGSF9B, IHH, IHO1, IK, IKBIP, IKBKB, IKBKB-DT, IKBKG, IKZF1, IKZF3, IKZF4, IKZF5, IL10RA, IL10RB, IL11, IL12A-AS1, IL12B, IL13, IL15, IL16, IL17B, IL17C, IL17D, IL17RA, IL17RB,
IL17RC, IL17RD, IL17REL, IL1R1, IL1RAP, IL20RA, IL23A, IL27, IL27RA, IL2RB, IL33, IL34, IL37, IL38, IL40, IL4I1, IL4R, IL5, IL5RA, IL6, IL6R, IL6RP1, IL6ST, IL6ST-DT, IL9R,
IL9RP5, ILDR1, ILDR2, ILF3, ILF3-DT, ILRUN, ILRUN-AS1, IMMP2L, IMMT, IMP3, IMP3P2, IMP4, IMPA1, IMPA2, IMPACT, IMPDH1, IMPDH1P10, IMPDH2, IMPG1, INAVA, INCA1, INCENP, INF2, ING1, ING2,
ING2-DT, ING3, ING5, INGX, INHA, INHBA, INKA2, INKA2-AS1, INO80, INO80C, INPP1, INPP4A, INPP4B, INPP5A, INPP5B, INPP5D, INPP5E, INPP5F, INPP5J, INPP5K, INPPL1, INS-IGF2, INSIG1, INSIG1-DT, INSL3,
INSL6, INSM2, INSR, INSRR, INSYN1, INSYN2A, INTS1, INTS10, INTS11, INTS12, INTS13, INTS15, INTS3, INTS5, INTS6, INTS6-AS1, INTS6L-AS1, INTS6P1, INTS8, INTS9, INTU, IP6K1, IP6K3, IPO11, IPO5,
IPO8, IPO9, IPO9-AS1, IPPK, IQANK1, IQCE, IQCH, IQCH-AS1, IQGAP1, IQGAP2, IQSEC1, IQSEC2, IQSEC3, IQSEC3P2, IRAG1, IRAG1-AS1, IRAG2, IRAK2, IRAK3, IREB2, IRF1, IRF2, IRF2-DT, IRF2BP1, IRF2BP2,
IRF2BPL, IRF3, IRF4, IRF5, IRF6, IRF7, IRF8, IRF9, IRGM, IRGQ, IRS1, IRX1, IRX2, IRX3, IRX4, IRX4-DT, IRX5, IRX6, ISCA1, ISCA2, ISCU, ISG15, ISG20, ISG20L2, ISL1,
ISLR2, ISLR2-AS1, ISM1, ISM2, ISOC2, IST1, ISYNA1, ITFG1, ITGA10, ITGA11, ITGA2, ITGA2B, ITGA3, ITGA4, ITGA5, ITGA6, ITGA7, ITGA9-AS1, ITGAE, ITGAL, ITGAV, ITGB1, ITGB1-DT, ITGB1BP1, ITGB2,
ITGB3, ITGB3BP, ITGB4, ITGB7, ITGB8, ITGB8-AS1, ITIH1, ITIH4, ITIH5, ITK, ITM2B, ITM2C, ITPKA, ITPKB, ITPKC, ITPR1, ITPRID1, ITPRID2, ITPRIP, ITPRIPL1, ITSN1, ITSN2, IVD, IVNS1ABP, IZUMO4,
JADE1, JADE2, JAG1, JAG2, JAK1, JAK2, JAK3, JAKMIP1, JAKMIP1-DT, JAM3, JARID2, JARID2-AS1, JAZF1, JDP2, JKAMP, JMJD1C, JMJD1C-AS1, JMJD4, JMJD4P1, JMJD6, JMJD7, JMJD7-PLA2G4B, JMJD8, JMY, JOSD1,
JOSD2, JPH3, JPT1, JPX, JRK, JSRP1, JTB, JTB-DT, JUNB, JUND, JUP, KALRN, KANK2, KANK3, KANK4, KANSL1, KANSL1-AS1, KANSL1L, KANSL2, KANSL3, KANTR, KARS1, KARS1P2, KASH5, KAT14,
KAT2A, KAT2B, KAT6A, KAT6B, KAT7, KAT8, KATNA1, KATNAL1, KATNAL2, KATNB1, KATNBL1, KATNIP, KAZALD1, KAZALD1-DT, KAZN, KBTBD11, KBTBD11-AS1, KBTBD11-OT1, KBTBD12, KBTBD2, KBTBD3, KBTBD4, KBTBD6-DT, KBTBD8, KC6,
KCMF1, KCNA1, KCNA2, KCNA4, KCNA6-AS1, KCNAB1, KCNAB2, KCNAB3, KCNB1, KCNC1, KCNC2, KCNC3, KCNC4, KCNC4-DT, KCND2, KCND3, KCNE3, KCNF1, KCNG1, KCNG2, KCNG3, KCNH1, KCNH2, KCNH3, KCNH4,
KCNH5, KCNH6, KCNH7, KCNH8, KCNIP1, KCNIP2, KCNIP3, KCNIP4, KCNJ11, KCNJ14, KCNJ2, KCNJ2-AS1, KCNJ3, KCNJ4, KCNJ5, KCNJ6, KCNK1, KCNK10, KCNK12, KCNK15, KCNK2, KCNK3, KCNK4-CATSPERZ, KCNK5, KCNK6,
KCNK7, KCNK9, KCNMA1, KCNMB4, KCNN1, KCNN2, KCNN3, KCNN4, KCNQ1, KCNQ1-AS1, KCNQ1DN, KCNQ1OT1, KCNQ2, KCNQ4, KCNQ5, KCNS1, KCNS2, KCNS3, KCNT1, KCNV1, KCP, KCTD1, KCTD11, KCTD13, KCTD14,
KCTD15, KCTD16, KCTD17, KCTD18, KCTD19, KCTD2, KCTD20, KCTD21, KCTD5, KCTD6, KCTD7, KCTD8, KCTD9, KDELR1, KDF1, KDM1A, KDM1B, KDM2A, KDM2B, KDM3A, KDM3B, KDM4B, KDM4C, KDM4D, KDM5B,
KDM6A, KDM6B, KDM7A, KDM7A-DT, KDSR, KDSR-DT, KEAP1, KF456478.1, KGD4, KHDC1, KHDC1-AS1, KHDRBS1, KHDRBS2, KHDRBS3, KHK, KHNYN, KHSRP, KIAA0232, KIAA0319, KIAA0319L, KIAA0513, KIAA0753, KIAA0825, KIAA0930, KIAA1191P2,
KIAA1586, KIAA1614, KIAA1671, KIAA1755, KIAA1958, KIAA2012-AS1, KICS2, KIDINS220, KIF11, KIF12, KIF13A, KIF14, KIF16B, KIF17, KIF18A, KIF18B, KIF19, KIF1A, KIF1B, KIF1C, KIF21B, KIF23-AS1, KIF25, KIF26A, KIF26B,
KIF27, KIF3A, KIF3C, KIF4B, KIF5A, KIF7, KIF9, KIFC2, KIFC3, KIN, KIR2DL1, KIR2DL3, KIR3DL3, KIRREL1, KIRREL2, KIRREL3, KIRREL3-AS3, KISS1R, KITLG, KIZ, KL, KLC1, KLC2, KLC3, KLC4,
KLF1, KLF10, KLF11, KLF13, KLF15, KLF16, KLF17, KLF2, KLF2-DT, KLF2P2, KLF4, KLF6, KLHDC1, KLHDC10, KLHDC2, KLHDC3, KLHDC4, KLHDC8B, KLHDC9, KLHL12, KLHL17, KLHL18, KLHL2, KLHL20, KLHL21,
KLHL22, KLHL24, KLHL26, KLHL27, KLHL28, KLHL29, KLHL32, KLHL35, KLHL36, KLHL42, KLHL5, KLHL8, KLK1, KLK10, KLK2, KLK4, KLK6, KLLN, KLRC1, KLRC4, KLRD1, KLRG1, KMT2A, KMT2B, KMT2D,
KMT2E, KMT5A, KMT5AP2, KMT5AP3, KMT5B, KMT5C, KNCN, KNDC1, KNSTRN, KNTC1, KPNA1, KPNA2, KPNA4, KPNB1, KPNB1-DT, KPTN, KRABD1, KRABD3, KRAS, KRCC1, KREMEN1, KREMEN2, KRI1, KRIT1, KRT10,
KRT10-AS1, KRT16P6, KRT17, KRT18, KRT18P14, KRT18P26, KRT18P27, KRT18P31, KRT18P34, KRT18P36, KRT18P55, KRT18P56, KRT18P58, KRT18P63, KRT222, KRT23, KRT33A, KRT5, KRT6A, KRT6C, KRT7, KRT72, KRT73-AS1, KRT78, KRT80,
KRT86, KRT89P, KRT8P12, KRT8P36, KRTAP10-1, KRTAP10-6, KRTAP17-1, KRTAP24-1, KRTAP4-3, KRTAP5-1, KRTAP5-11, KRTAP5-5, KRTAP5-AS1, KRTAP8-1, KRTAP9-6, KRTAP9-8, KRTCAP3, KSR1, KSR2, KXD1, KYAT1, KYAT3, L1CAM, L2HGDH, L3HYPDH,
L3MBTL1, L3MBTL3, L3MBTL4, LACTB, LACTB2-AS1, LAD1, LAG3, LAMA1, LAMA3, LAMA4, LAMA5, LAMB1, LAMB2, LAMB3, LAMC1, LAMC3, LAMP1, LAMP3, LAMTOR1, LAMTOR2, LANCL2, LARGE1, LARP1, LARP1BP1, LARP4B,
LASP1, LAT, LATS1, LATS2, LAYN, LBH, LBX1, LBX1-AS1, LBX2, LCA5L, LCIIAR, LCK, LCMT1, LCMT1-AS1, LCN12, LCN2, LCN6, LCN8, LCORL, LCP1, LDB1, LDHAL6A, LDHAL6B, LDHB, LDHD,
LDLR, LDLRAD4, LEAP2, LEF1, LEF1-AS1, LEFTY1, LEFTY2, LEKR1, LEMD1, LEMD1-DT, LENG8, LENG8-AS1, LEPR, LEPROTL1, LERFS, LETM1, LETM2, LETR1, LFNG, LGALS3, LGALS3BP, LGALS7, LGI2, LGMN, LGR4,
LGR5, LGR6, LHCGR, LHFPL2, LHFPL3, LHFPL4, LHPP, LHX1, LHX1-DT, LHX2, LHX3, LHX4, LHX6, LHX8, LIAT1, LIFR, LIFR-AS1, LIG1, LIG3, LIG4, LILRB1, LIMA1, LIMCH1, LIMD1, LIMD2,
LIME1, LIMK1, LIMK2, LIMS1, LIMS2, LIN28A, LIN28B-AS1, LIN52, LIN9, LINC-PINT, LINC00114, LINC00163, LINC00200, LINC00229, LINC00237, LINC00240, LINC00242, LINC00294, LINC00301, LINC00304, LINC00327, LINC00334, LINC00336, LINC00351, LINC00448,
LINC00454, LINC00466, LINC00471, LINC00484, LINC00485, LINC00554, LINC00567, LINC00581, LINC00602, LINC00605, LINC00606, LINC00607, LINC00612, LINC00619, LINC00620, LINC00624, LINC00629, LINC00664, LINC00667, LINC00668, LINC00682, LINC00689, LINC00708, LINC00847, LINC00863,
LINC00879, LINC00881, LINC00886, LINC00927, LINC00933, LINC00937, LINC00940, LINC00941, LINC00943, LINC00945, LINC00964, LINC00989, LINC00996, LINC01016, LINC01018, LINC01068, LINC01089, LINC01108, LINC01115, LINC01124, LINC01126, LINC01134, LINC01140, LINC01143, LINC01145,
LINC01148, LINC01159, LINC01168, LINC01194, LINC01201, LINC01206, LINC01231, LINC01249, LINC01252, LINC01259, LINC01260, LINC01266, LINC01270, LINC01285, LINC01300, LINC01336, LINC01345, LINC01347, LINC01356, LINC01359, LINC01381, LINC01391, LINC01395, LINC01410, LINC01419,
LINC01431, LINC01435, LINC01460, LINC01465, LINC01467, LINC01483, LINC01497, LINC01500, LINC01502, LINC01503, LINC01511, LINC01535, LINC01538, LINC01547, LINC01554, LINC01558, LINC01565, LINC01569, LINC01574, LINC01582, LINC01584, LINC01586, LINC01592, LINC01606, LINC01607,
LINC01639, LINC01647, LINC01664, LINC01667, LINC01686, LINC01692, LINC01694, LINC01703, LINC01709, LINC01757, LINC01770, LINC01779, LINC01780, LINC01783, LINC01784, LINC01815, LINC01816, LINC01818, LINC01821, LINC01833, LINC01844, LINC01852, LINC01902, LINC01910, LINC01925,
LINC01926, LINC01946, LINC01947, LINC01956, LINC01962, LINC01968, LINC01972, LINC01978, LINC01993, LINC02018, LINC02052, LINC02055, LINC02056, LINC02069, LINC02074, LINC02107, LINC02125, LINC02130, LINC02166, LINC02169, LINC02175, LINC02179, LINC02193, LINC02202, LINC02210,
LINC02226, LINC02249, LINC02272, LINC02274, LINC02280, LINC02290, LINC02307, LINC02323, LINC02343, LINC02352, LINC02356, LINC02361, LINC02377, LINC02418, LINC02432, LINC02482, LINC02504, LINC02506, LINC02583, LINC02609, LINC02613, LINC02614, LINC02624, LINC02709, LINC02722,
LINC02739, LINC02746, LINC02762, LINC02774, LINC02777, LINC02818, LINC02826, LINC02846, LINC02851, LINC02875, LINC02877, LINC02882, LINC02897, LINC02902, LINC02907, LINC02936, LINC02963, LINC02965, LINC02980, LINC02981, LINC02995, LINC03008, LINC03009, LINC03013, LINC03015,
LINC03025, LINC03052, LINC03057, LINC03107, LINC03126, LINC03133, LINC03143, LINC03234, LINC03235, LINGO1, LINS1, LIPA, LIPE, LIPG, LIPT2, LIPT2-AS1, LITAF, LKAAEAR1, LLGL1, LLGL2, LMAN2, LMBR1, LMBR1L, LMF1, LMF1-AS1,
LMF2, LMLN, LMNB1, LMNB1-DT, LMNB2, LMNTD2, LMNTD2-AS1, LMO1, LMO2, LMO4, LMO7, LMO7-AS1, LMTK1, LMTK2, LMTK3, LMX1A, LMX1B, LMX1B-DT, LNC-LBCS, LNCATV, LNCOC1, LNP1, LNPEP, LNPK, LNX2,
LOC100128833, LOC100128906, LOC100129276, LOC100129422, LOC100129616, LOC100130137, LOC100271832, LOC100287243, LOC100287290, LOC100287808, LOC100288001, LOC100288073, LOC100288123, LOC100288172, LOC100288416, LOC100289230, LOC100418888, LOC100419046, LOC100419572, LOC100419644, LOC100419928, LOC100420423, LOC100420642, LOC100420658, LOC100420683,
LOC100420803, LOC100421093, LOC100421364, LOC100421658, LOC100421667, LOC100421751, LOC100422497, LOC100422528, LOC100505942, LOC100506235, LOC100506271, LOC100506274, LOC100506474, LOC100507053, LOC100533643, LOC100533653, LOC100533852, LOC100996437, LOC100996696, LOC100996792, LOC101927089, LOC101927495, LOC101927609, LOC101927687, LOC101927702,
LOC101927708, LOC101927793, LOC101927993, LOC101928009, LOC101928014, LOC101928053, LOC101928295, LOC101928499, LOC101928782, LOC101928796, LOC101928952, LOC101928965, LOC101929073, LOC101929270, LOC101929536, LOC101930028, LOC102546299, LOC102723413, LOC102723536, LOC102723838, LOC102724023, LOC102724178, LOC102724511, LOC102724849, LOC105369147,
LOC105369167, LOC105369187, LOC105369728, LOC105369736, LOC105369885, LOC105370103, LOC105370792, LOC105370941, LOC105370947, LOC105371006, LOC105371022, LOC105371062, LOC105371083, LOC105371240, LOC105371430, LOC105371762, LOC105371824, LOC105371956, LOC105371993, LOC105372066, LOC105372068, LOC105372165, LOC105372295, LOC105372430, LOC105372441,
LOC105372480, LOC105372703, LOC105372705, LOC105372710, LOC105372725, LOC105372969, LOC105373346, LOC105373953, LOC105373974, LOC105374328, LOC105374655, LOC105374971, LOC105375344, LOC105375556, LOC105375610, LOC105375614, LOC105375826, LOC105376060, LOC105376654, LOC105377155, LOC105377603, LOC105377730, LOC105378933, LOC105379292, LOC107984098,
LOC107984851, LOC107984918, LOC107984948, LOC107985020, LOC107985101, LOC107985532, LOC107986237, LOC107986277, LOC107986448, LOC107987282, LOC110467522, LOC110467523, LOC112268270, LOC115308161, LOC122526780, LOC124900188, LOC124900217, LOC124900247, LOC124900259, LOC124900275, LOC124900326, LOC124900328, LOC124900372, LOC124900375, LOC124900457,
LOC124900541, LOC124900637, LOC124900883, LOC124900916, LOC124901189, LOC124901355, LOC124901405, LOC124901409, LOC124901582, LOC124902105, LOC124902595, LOC124902727, LOC124902824, LOC124903031, LOC124903254, LOC124903372, LOC124903398, LOC124903523, LOC124903567, LOC124903615, LOC124903667, LOC124903670, LOC124903852, LOC124903931, LOC124903956,
LOC124904048, LOC124904072, LOC124904362, LOC124904522, LOC124904535, LOC124904544, LOC124904642, LOC124904671, LOC124904695, LOC124904701, LOC124904710, LOC124904880, LOC124904890, LOC124904917, LOC124904974, LOC124905068, LOC124905069, LOC124905134, LOC124905176, LOC124905716, LOC124906712, LOC124906892, LOC124907725, LOC124907760, LOC124907880,
LOC124907890, LOC124908064, LOC124909376, LOC124909425, LOC127814295, LOC133332, LOC283038, LOC283683, LOC284798, LOC286177, LOC347097, LOC375196, LOC388282, LOC389199, LOC390251, LOC390282, LOC392145, LOC392787, LOC400026, LOC400347, LOC400622, LOC401442, LOC442427, LOC442497, LOC643381,
LOC646071, LOC729654, LOC729732, LOC730668, LOC780529, LONP1, LONRF1, LONRF2P1, LONRF3, LOX, LOXL1, LOXL1-AS1, LOXL2, LOXL3, LPAR1, LPAR2, LPAR3, LPAR6, LPCAT1, LPCAT3, LPGAT1, LPGAT1-AS1, LPIN1, LPIN3, LPL,
LPXN, LRAT, LRATD1, LRATD2, LRBA, LRCH1, LRCH3, LRCH4, LRCOL1, LRFN2, LRFN4, LRFN5, LRIG1, LRIG3, LRIG3-DT, LRMDA, LRP1, LRP10, LRP2, LRP3, LRP4, LRP4-AS1, LRP5, LRP6, LRP8,
LRPPRC, LRRC14, LRRC20, LRRC23, LRRC24, LRRC25, LRRC27, LRRC28, LRRC3, LRRC3-DT, LRRC32, LRRC34, LRRC36, LRRC37A11P, LRRC37A17P, LRRC37A3, LRRC37A5P, LRRC37A6P, LRRC37B, LRRC38, LRRC3B, LRRC40, LRRC41, LRRC42, LRRC43,
LRRC45, LRRC47, LRRC4B, LRRC4C, LRRC51, LRRC52-AS1, LRRC56, LRRC57, LRRC58, LRRC59, LRRC61, LRRC63, LRRC7, LRRC71, LRRC72, LRRC73, LRRC74B, LRRC75A, LRRC75B, LRRC78P, LRRC8A, LRRC8B, LRRC8C, LRRC8C-DT, LRRC8D,
LRRC9, LRRD1, LRRFIP1, LRRFIP2, LRRK1, LRRK2, LRRN1, LRRN2, LRRTM1, LRSAM1, LRTM2, LRWD1, LSM10, LSM12, LSM14A, LSM14B, LSM2, LSM3, LSM4, LSM5, LSM6, LSM7, LSP1, LSR, LSS,
LTA, LTAP1, LTB4R, LTBP1, LTBP3, LTBP4, LTBR, LTO1, LUC7L, LUC7L2, LUC7L3, LUZP1, LUZP2, LY6D, LY6E, LY6G5B, LY6H, LY6K, LY75, LY75-CD302, LYL1, LYN, LYNX1, LYPD1, LYPD2,
LYPD3, LYPD4, LYPD5, LYPD6, LYPLA1, LYPLA2, LYPLAL1, LYPLAL1-DT, LYRM2, LYRM4, LYRM9, LYSET, LYSMD2, LYSMD4, LYST, LZIC, LZTFL1, LZTR1, LZTS1, LZTS2, LZTS3, M1AP, M6PR, MACF1, MACIR,
MACO1, MACROD1, MACROD2, MACROH2A1, MACROH2A2, MAD1L1, MAD2L2, MADCAM1, MADD, MAEA, MAEL, MAF, MAF1, MAFA, MAFF, MAFG, MAFK, MAG, MAGEF1, MAGI1, MAGI2, MAGI2-AS3, MAGI3, MAGIX, MAGOH,
MAHAC, MAIP1, MAJIN, MAK16, MAL, MALAT1, MALL, MALRD1, MALSU1, MALT1, MAMDC4, MAML1, MAML3, MAMSTR, MAN1A1, MAN1A2, MAN1B1, MAN1C1, MAN2A1, MAN2A2, MAN2B1, MAN2B2, MAN2C1, MANBA, MANBAL,
MANEA-DT, MANEAL, MANF, MAOB, MAP1A, MAP1B, MAP1LC3A, MAP1LC3B, MAP1S, MAP2, MAP2K1, MAP2K2, MAP2K3, MAP2K5, MAP2K5-DT, MAP2K7, MAP3K1, MAP3K10, MAP3K11, MAP3K12, MAP3K14, MAP3K15, MAP3K2, MAP3K20, MAP3K20-AS1,
MAP3K21, MAP3K3, MAP3K4, MAP3K5, MAP3K6, MAP3K7, MAP3K7CL, MAP3K8, MAP3K9, MAP3K9-DT, MAP4, MAP4K1, MAP4K1-AS1, MAP4K2, MAP4K3, MAP4K3-DT, MAP4K4, MAP6D1, MAP7-AS1, MAP7D1, MAP7D2, MAPDA, MAPK1, MAPK10, MAPK11,
MAPK12, MAPK13, MAPK14, MAPK15, MAPK3, MAPK4, MAPK6, MAPK6-DT, MAPK7, MAPK8IP1P1, MAPK8IP2, MAPK8IP3, MAPK9, MAPK9-DT, MAPKAP1, MAPKAPK2, MAPKAPK3, MAPKAPK5, MAPKAPK5-AS1, MAPKBP1, MAPRE1, MAPRE2, MAPRE3, MAPT, MAPT-IT1,
MARCHF1, MARCHF10, MARCHF11, MARCHF2, MARCHF3, MARCHF4, MARCHF6, MARCHF6-DT, MARCHF7, MARCHF8, MARCHF9, MARCKSL1, MARK1, MARK2, MARK3, MARK4, MARS1, MARS2, MARVELD1, MARVELD2, MASCRNA, MASP2, MAST1, MAST2, MAST3,
MAST4, MASTL, MAT1A, MAT2A, MAT2B, MATCAP1, MATCAP2, MATK, MATN1, MATN2, MATN3, MATR3, MAU2, MAVS, MAX, MAZ, MB21D2, MBD1, MBD2, MBD3, MBD3L1, MBD4, MBD6, MBL1P, MBL3P,
MBLAC2, MBNL1, MBOAT1, MBOAT2, MBOAT7, MBP, MBTD1, MC1R, MC5R, MCAM, MCAT, MCCC1, MCCC2, MCF2, MCF2L, MCF2L2, MCFD2, MCHR1, MCHR2-AS1, MCL1, MCM10, MCM2, MCM3AP, MCM3AP-AS1, MCM4,
MCM7, MCM8, MCM8-AS1, MCM9, MCMBP, MCMDC2, MCOLN1, MCOLN2, MCOLN3, MCPH1, MCPH1-DT, MCRIP1, MCRIP2, MCRS1, MCTP1, MCTP2, MCTS2, MCU, MCUB, MDFI, MDFIC, MDGA1, MDGA2, MDH1, MDM2,
MDN1, ME1, ME2, MEA1, MEAF6, MEAK7, MECP2, MED12L, MED13, MED13L, MED15, MED15P9, MED16, MED17, MED22, MED24, MED25, MED26, MED29, MED30, MED31, MED8, MED9, MEF2A, MEF2C,
MEF2C-AS1, MEF2C-AS2, MEF2D, MEG3, MEGF10, MEGF11, MEGF6, MEGF8, MEI1, MEIG1, MEIKIN, MEIOB, MEIOC, MEIOSIN, MEIS1, MEIS2, MEIS3, MEIS3P2, MELK, MELTF, MELTF-AS1, MEPCE, MERTK, MESD, MESP2,
MEST, MESTIT1, MET, METAP1, METAP1D, Metazoa_SRP, METRNL, METTL1, METTL15, METTL16, METTL21A, METTL22, METTL23, METTL24, METTL25, METTL25B, METTL26, METTL4, METTL5, METTL5P1, METTL6, METTL8, METTL9, MEX3B, MEX3D,
MFAP2, MFAP5, MFF, MFF-DT, MFGE8, MFN1, MFN2, MFNG, MFSD1, MFSD11, MFSD12, MFSD2A, MFSD2B, MFSD6, MFSD6L, MGA, MGAT1, MGAT3, MGAT4A, MGAT4B, MGAT4C, MGAT4D, MGAT4EP, MGAT5, MGAT5B,
MGC16275, MGLL, MGME1, MGMT, MGRN1, MGST1, MHENCR, MIA3, MIB1, MIB2, MICA, MICAL1, MICAL2, MICAL3, MICALL1, MICALL2, MICB, MICOS10-DT, MICU2, MICU3, MID2, MIDEAS, MIDN, MIEF2, MIEN1,
MIER2, MIF, MIF4GD, MIF4GD-DT, MIGA2, MILIP, MIMS1, MIMS2, MINAR1, MINDY4, MINDY4B, MINK1, MIOS, MIPEP, MIPEPP3, MIPOL1, MIR1-1, MIR1-1HG, MIR100HG, MIR10B, MIR1180, MIR1225, MIR1227, MIR1228, MIR1237,
MIR124-1HG, MIR1244-2, MIR1246, MIR1258, MIR126, MIR1299, MIR1302-3, MIR130AHG, MIR132, MIR1343, MIR137HG, MIR141, MIR1470, MIR148A, MIR149, MIR150, MIR152, MIR153-1, MIR1538, MIR17HG, MIR181C, MIR181D, MIR1915, MIR1915HG, MIR193B,
MIR193BHG, MIR196A1, MIR199A1, MIR200C, MIR202HG, MIR203B, MIR205HG, MIR206, MIR208B, MIR210, MIR210HG, MIR2113HG, MIR212, MIR219A2HG, MIR219B, MIR2392, MIR2909, MIR301B, MIR3074, MIR3127, MIR3131, MIR3139, MIR3150BHG, MIR3153, MIR3170,
MIR3177, MIR3178, MIR3183, MIR3187, MIR3188, MIR3190, MIR3192, MIR31HG, MIR32, MIR320A, MIR328, MIR329-1, MIR339, MIR33B, MIR345, MIR34AHG, MIR34B, MIR34C, MIR3613, MIR3659, MIR3659HG, MIR3665, MIR3678, MIR3690, MIR375,
MIR378A, MIR378D2HG, MIR381, MIR381HG, MIR3913-1, MIR3939, MIR4259, MIR4281, MIR4289, MIR4292, MIR4300HG, MIR4309, MIR4310, MIR4326, MIR4434, MIR4435-2HG, MIR4453HG, MIR4455, MIR4458HG, MIR4477A, MIR4479, MIR4482, MIR4492, MIR4500, MIR4507,
MIR4508, MIR4512, MIR4515, MIR4518, MIR4519, MIR4520-2, MIR4522, MIR4530, MIR4537, MIR4538, MIR4539, MIR4540, MIR455, MIR4634, MIR4638, MIR4641, MIR4655, MIR4656, MIR466, MIR4664, MIR4669, MIR4674, MIR4688, MIR4690, MIR4695,
MIR4703, MIR4733, MIR4733HG, MIR4734, MIR4740, MIR4746, MIR4749, MIR4754, MIR4757, MIR4787, MIR487B, MIR493, MIR5008, MIR503, MIR5088, MIR5091, MIR517C, MIR5188, MIR5189, MIR5191, MIR548AW, MIR548XHG, MIR5587, MIR5684, MIR5695
